# Rhoptry

Organism: Homo sapiens
Source: Enrichr library Jensen COMPARTMENTS
Set type: proteins located in a subcellular compartment
Resource: http://compartments.jensenlab.org/

Genes (94):
- 18S
- ADAMTS1 (ADAM metallopeptidase with thrombospondin type 1 motif 1)
- ADCY10 (adenylate cyclase 10)
- ADGRB1 (adhesion G protein-coupled receptor B1)
- AKAP4 (A-kinase anchoring protein 4)
- AKR1C2 (aldo-keto reductase family 1 member C2)
- ANOS1 (anosmin 1)
- APOA5 (apolipoprotein A5)
- ARFGAP1 (ARF GTPase activating protein 1)
- ARG1 (arginase 1)
- BAG5 (BAG cochaperone 5)
- CAGE1 (cancer antigen 1)
- CAMLG (calcium modulating ligand)
- CD2 (CD2 molecule)
- CD4 (CD4 molecule)
- CD40LG (CD40 ligand)
- CD74 (CD74 molecule)
- CD79A (CD79a molecule)
- CD8A (CD8 subunit alpha)
- CD9 (CD9 molecule)
- CD99 (CD99 molecule (Xg blood group))
- CENPV (centromere protein V)
- CES1 (carboxylesterase 1)
- CLTC (clathrin heavy chain)
- COQ2 (coenzyme Q2, polyprenyltransferase)
- CSF2 (colony stimulating factor 2)
- CTSB (cathepsin B)
- CXCL12 (C-X-C motif chemokine ligand 12)
- DERL2 (derlin 2)
- EGR2 (early growth response 2)
- ENO3 (enolase 3)
- GABBR2 (gamma-aminobutyric acid type B receptor subunit 2)
- GBP2 (guanylate binding protein 2)
- GYPA (glycophorin A (MNS blood group))
- HABP2 (hyaluronan binding protein 2)
- HLA-DRB1 (major histocompatibility complex, class II, DR beta 1)
- HPGDS (hematopoietic prostaglandin D synthase)
- HSA-MIR-146A-5P
- HSPB6 (heat shock protein family B (small) member 6)
- IFNG (interferon gamma)
- IL10 (interleukin 10)
- IL2 (interleukin 2)
- IL4 (interleukin 4)
- IRF1 (interferon regulatory factor 1)
- ISG20 (interferon stimulated exonuclease gene 20)
- KRT83 (keratin 83)
- L1CAM (L1 cell adhesion molecule)
- LRPAP1 (LDL receptor related protein associated protein 1)
- MAGEA3 (MAGE family member A3)
- MAGEA6 (MAGE family member A6)
- MAPK8IP1 (mitogen-activated protein kinase 8 interacting protein 1)
- MAPK8IP2 (mitogen-activated protein kinase 8 interacting protein 2)
- MCF2 (MCF.2 cell line derived transforming sequence)
- MST1R (macrophage stimulating 1 receptor)
- MYL12A (myosin light chain 12A)
- MYL12B (myosin light chain 12B)
- MYOF (myoferlin)
- NANP (N-acetylneuraminic acid phosphatase)
- NEBL (nebulette)
- NFATC3 (nuclear factor of activated T cells 3)
- NKTR (natural killer cell triggering receptor)
- OCIAD1 (OCIA domain containing 1)
- PDCD1LG2 (programmed cell death 1 ligand 2)
- PDCD5 (programmed cell death 5)
- PIKFYVE (phosphoinositide kinase, FYVE-type zinc finger containing)
- PVR (PVR cell adhesion molecule)
- RAB5A (RAB5A, member RAS oncogene family)
- RAB5C (RAB5C, member RAS oncogene family)
- RAP1A (RAP1A, member of RAS oncogene family)
- RAP1B (RAP1B, member of RAS oncogene family)
- RAP2A (RAP2A, member of RAS oncogene family)
- RASSF6 (Ras association domain family member 6)
- RBMX (RNA binding motif protein X-linked)
- RBSN (rabenosyn, RAB effector)
- SECISBP2 (SECIS binding protein 2)
- SERPINB5 (serpin family B member 5)
- SHMT2 (serine hydroxymethyltransferase 2)
- SOCS2 (suppressor of cytokine signaling 2)
- SORT1 (sortilin 1)
- SP8 (Sp8 transcription factor)
- STAT3 (signal transducer and activator of transcription 3)
- STAT6 (signal transducer and activator of transcription 6)
- STX6 (syntaxin 6)
- TAAR6 (trace amine associated receptor 6)
- TAMALIN (trafficking regulator and scaffold protein tamalin)
- TCHH (trichohyalin)
- TLN1 (talin 1)
- TOR1AIP1 (torsin 1A interacting protein 1)
- TOX4 (TOX high mobility group box family member 4)
- TPST2 (tyrosylprotein sulfotransferase 2)
- TRIM33 (tripartite motif containing 33)
- UNC45B (unc-45 myosin chaperone B)
- ZDHHC7 (zDHHC palmitoyltransferase 7)
- ZIC2 (Zic family zinc finger 2)
